PLEKHA1
Homo sapiens, miEAA, NPInter mature

microRNAs (89):
hsa-miR-23a-3p, hsa-miR-514b-3p, hsa-miR-92b-3p, hsa-miR-3127-5p, hsa-miR-26a-2-3p, hsa-miR-548c-3p, hsa-miR-338-3p, hsa-miR-659-3p, hsa-miR-4282, hsa-miR-519e-3p, hsa-miR-1-3p, hsa-miR-607, hsa-miR-184, hsa-miR-1294, hsa-miR-188-3p, hsa-miR-92a-1-5p, hsa-miR-371a-3p, hsa-miR-520h, hsa-miR-7-1-3p, hsa-miR-4310, hsa-miR-590-3p, hsa-miR-32-3p, hsa-miR-1261, hsa-miR-557, hsa-miR-630,
hsa-miR-513a-3p, hsa-miR-105-3p, hsa-miR-23b-3p, hsa-miR-522-3p, hsa-miR-1323, hsa-miR-518a-3p, hsa-miR-454-3p, hsa-miR-548w, hsa-miR-206, hsa-miR-130a-3p, hsa-miR-129-2-3p, hsa-miR-616-3p, hsa-miR-577, hsa-miR-548o-3p, hsa-miR-4272, hsa-miR-3074-3p, hsa-miR-513c-5p, hsa-miR-3118, hsa-miR-181c-3p, hsa-miR-4330, hsa-miR-1179, hsa-miR-181d-5p, hsa-miR-568, hsa-miR-3190-5p, hsa-miR-512-3p,
hsa-miR-127-3p, hsa-miR-363-3p, hsa-miR-582-3p, hsa-miR-9-3p, hsa-miR-511-5p, hsa-miR-634, hsa-miR-125b-2-3p, hsa-miR-485-3p, hsa-miR-548j-5p, hsa-miR-613, hsa-miR-25-3p, hsa-miR-527, hsa-miR-604, hsa-miR-4307, hsa-miR-181a-3p, hsa-miR-373-3p, hsa-miR-4262, hsa-miR-146a-3p, hsa-miR-507, hsa-miR-26a-1-3p, hsa-miR-513b-5p, hsa-miR-3163, hsa-miR-224-3p, hsa-miR-1248, hsa-miR-7-2-3p,
hsa-miR-202-3p, hsa-miR-570-3p, hsa-miR-549a-3p, hsa-miR-2116-3p, hsa-miR-890, hsa-miR-134-5p, hsa-miR-181b-5p, hsa-miR-150-3p, hsa-miR-520g-3p, hsa-miR-769-3p, hsa-miR-106a-3p, hsa-miR-367-3p, hsa-miR-888-3p, hsa-miR-494-3p
